# Human adenovirus 54 44.5 kDa protein

Organism: Homo sapiens
Source: Enrichr library Virus-Host PPI P-HIPSTer 2020
Set type: human proteins that interact, or are predicted to interact, with a virus or viral protein
Resource: http://phipster.org/

Genes (115):
- NRG2 (neuregulin 2)
- EZR (ezrin)
- JAM3 (junctional adhesion molecule 3)
- HMCN1 (hemicentin 1)
- MYPN (myopalladin)
- ECT2 (epithelial cell transforming 2)
- NRG1 (neuregulin 1)
- PSG2 (pregnancy specific beta-1-glycoprotein 2)
- SUMO2 (small ubiquitin like modifier 2)
- GRB2 (growth factor receptor bound protein 2)
- CADM2 (cell adhesion molecule 2)
- IGSF11 (immunoglobulin superfamily member 11)
- MYOM1 (myomesin 1)
- TREM2 (triggering receptor expressed on myeloid cells 2)
- PXDNL (peroxidasin like)
- PTPRD (protein tyrosine phosphatase receptor type D)
- CNTN2 (contactin 2)
- LINGO1 (leucine rich repeat and Ig domain containing 1)
- KAZALD1 (Kazal type serine peptidase inhibitor domain 1)
- TRA (T cell receptor alpha locus)
- ADAMTSL1 (ADAMTS like 1)
- PARP1 (poly(ADP-ribose) polymerase 1)
- APP (amyloid beta precursor protein)
- ADRB2 (adrenoceptor beta 2)
- KALRN (kalirin RhoGEF kinase)
- MYOT (myotilin)
- NTRK3 (neurotrophic receptor tyrosine kinase 3)
- ARRB2 (arrestin beta 2)
- ITGA4 (integrin subunit alpha 4)
- HMCN2 (hemicentin 2)
- HEPACAM (hepatic and glial cell adhesion molecule)
- NTM (neurotrimin)
- MYBPC1 (myosin binding protein C1)
- TRIB3 (tribbles pseudokinase 3)
- SQSTM1 (sequestosome 1)
- PALLD (palladin, cytoskeletal associated protein)
- ESR1 (estrogen receptor 1)
- NBN (nibrin)
- FGFR2 (fibroblast growth factor receptor 2)
- BAG3 (BAG cochaperone 3)
- ALPK2 (alpha kinase 2)
- LILRB1 (leukocyte immunoglobulin like receptor B1)
- LRRC24 (leucine rich repeat containing 24)
- PTPRB (protein tyrosine phosphatase receptor type B)
- FLT1 (fms related receptor tyrosine kinase 1)
- CD8A (CD8 subunit alpha)
- ITGB1 (integrin subunit beta 1)
- CD200R1 (CD200 receptor 1)
- MPZL3 (myelin protein zero like 3)
- MSN (moesin)
- HLA-G (major histocompatibility complex, class I, G)
- GSK3B (glycogen synthase kinase 3 beta)
- SPEG (striated muscle enriched protein kinase)
- CD8B (CD8 subunit beta)
- VCAM1 (vascular cell adhesion molecule 1)
- FCRLB (Fc receptor like B)
- ICOS (inducible T cell costimulator)
- TTN (titin)
- SIRT1 (sirtuin 1)
- DYNLL1 (dynein light chain LC8-type 1)
- CD4 (CD4 molecule)
- ROR2 (ROR family WNT receptor 2)
- VSTM2B (V-set and transmembrane domain containing 2B)
- TRB (T cell receptor beta locus)
- PDGFRB (platelet derived growth factor receptor beta)
- DCC (DCC netrin 1 receptor)
- ROBO2 (roundabout guidance receptor 2)
- PSMD4 (proteasome 26S subunit ubiquitin receptor, non-ATPase 4)
- FN1 (fibronectin 1)
- MYBPC2 (myosin binding protein C2)
- CTNNB1 (catenin beta 1)
- SIGLEC6 (sialic acid binding Ig like lectin 6)
- STAT3 (signal transducer and activator of transcription 3)
- PFAS (phosphoribosylformylglycinamidine synthase)
- ATM (ATM serine/threonine kinase)
- MPZL1 (myelin protein zero like 1)
- OPCML (opioid binding protein/cell adhesion molecule like)
- CD200R1L (CD200 receptor 1 like)
- EGFR (epidermal growth factor receptor)
- LILRB2 (leukocyte immunoglobulin like receptor B2)
- CSNK2A1 (casein kinase 2 alpha 1)
- CRTAM (cytotoxic and regulatory T cell molecule)
- LIG4 (DNA ligase 4)
- CDON (cell adhesion associated, oncogene regulated)
- TP53 (tumor protein p53)
- FGF7 (fibroblast growth factor 7)
- ALPK3 (alpha kinase 3)
- UBD (ubiquitin like modifier D)
- MYLK (myosin light chain kinase)
- CEACAM16 (CEA cell adhesion molecule 16, tectorial membrane component)
- SMAD3 (SMAD family member 3)
- SCN2B (sodium voltage-gated channel beta subunit 2)
- ARHGEF4 (Rho guanine nucleotide exchange factor 4)
- RFC1 (replication factor C subunit 1)
- B2M (beta-2-microglobulin)
- UBC (ubiquitin C)
- BRCA1 (BRCA1 DNA repair associated)
- LRFN4 (leucine rich repeat and fibronectin type III domain containing 4)
- MUSK (muscle associated receptor tyrosine kinase)
- DSCAML1 (DS cell adhesion molecule like 1)
- SIRPB2 (signal regulatory protein beta 2)
- CLMP (CXADR like cell adhesion molecule)
- BARD1 (BRCA1 associated RING domain 1)
- KIR3DS1 (killer cell immunoglobulin like receptor, three Ig domains and short cytoplasmic tail 1)
- IL1RAPL2 (interleukin 1 receptor accessory protein like 2)
- OBSL1 (obscurin like cytoskeletal adaptor 1)
- KDR (kinase insert domain receptor)
- STAT1 (signal transducer and activator of transcription 1)
- XRCC1 (X-ray repair cross complementing 1)
- KIT (KIT proto-oncogene, receptor tyrosine kinase)
- TRGV3 (T cell receptor gamma variable 3)
- SRC (SRC proto-oncogene, non-receptor tyrosine kinase)
- PAXIP1 (PAX interacting protein 1)
- JAM2 (junctional adhesion molecule 2)
- CDK2 (cyclin dependent kinase 2)
